# ABprppaaaap

Organism: Caenorhabditis elegans
Source: Alliance of Genome Resources curated wild-type expression

embryonic cell

Genes expressed here (3):
- elt-6 (Transcription factor elt-6): (Nematoda Life Stage, in situ reporter) PMID:11532911
- egl-18 (Putative transcription factor egl-18): (Nematoda Life Stage, in situ reporter) PMID:11532911
- ten-1 (EGF-like domain-containing protein;Teneurin-1;Tox-GHH domain-containing protein): (Nematoda Life Stage, in situ reporter) PMID:15936327

Identifier: WBbt:0006283
Parent terms: is a embryonic cell
